# Phenelzine

Organism: Homo sapiens
Source: DSigDB
Evidence: PubChem bioassay activity

Targets (6):
- CYP1A2 (cytochrome P450 family 1 subfamily A member 2)
- CYP2C19 (cytochrome P450 family 2 subfamily C member 19): Potency 0.3162 uM; Potency 0.7943 uM
- CYP2D6 (cytochrome P450 family 2 subfamily D member 6 (gene/pseudogene)): Potency 2.5119 uM; Potency 6.3096 uM
- CYP3A4 (cytochrome P450 family 3 subfamily A member 4): Potency 3.1623 uM; Potency 7.9433 uM
- EHMT2 (euchromatic histone lysine methyltransferase 2): Potency 18.8876 uM
- RAB9A (RAB9A, member RAS oncogene family): Potency 14.1254 uM
